Relations of Homo sapiens ULBP2 in curated interaction databases, through Pathway Commons

ULBP2 interacts with ANKRD12 (BioGRID) [PMID 26186194, 28514442]; CGRRF1 (BioGRID) [PMID 33961781]; DERL3 (IntAct/BioGRID) [PMID 32296183]; DUS4L (IntAct/BioGRID) [PMID 28514442]; DUSP22 (IntAct/BioGRID) [PMID 28514442]; ESR1 (IntAct/BioGRID) [PMID 31527615]; FCGRT (IntAct/BioGRID) [PMID 28514442]; GJB7 (IntAct/BioGRID) [PMID 28514442]; HCST (HPRD) [PMID 11239445]; HDAC6 (BioGRID) [PMID 35676659]; HOXB5 (IntAct/BioGRID) [PMID 26186194, 28514442]; IDO2 (IntAct/BioGRID) [PMID 28514442]; KLRK1 (IntAct/HPRD) [PMID 11239445, 19424970, 28559451]; MED21 (IntAct/BioGRID) [PMID 28514442, 33961781]; MICB (IntAct) [PMID 19424970]; MTUS2 (IntAct/BioGRID) [PMID 28514442]; NMRAL1 (BioGRID) [PMID 31796584]; PDGFRA (IntAct/BioGRID) [PMID 21988832]; PIGK (BioGRID) [PMID 12582175]; RAET1E (IntAct/BioGRID) [PMID 28514442, 33961781]; RAET1L (BioGRID) [PMID 33961781]; SLAMF8 (BioGRID) [PMID 33961781]; SLC39A5 (IntAct/BioGRID) [PMID 28514442]; SLC4A8 (IntAct/BioGRID) [PMID 28514442]; TGOLN2 (BioGRID) [PMID 35696571].
ULBP2 interacts with TMEM30B (IntAct/BioGRID) [PMID 28514442]; TNFSF8 (IntAct/BioGRID) [PMID 28514442, 33961781]; YIPF6 (IntAct/BioGRID) [PMID 32296183]; ZBTB18 (IntAct) [PMID 35800763].
ULBP2 is in a complex with HCST (CORUM) [PMID 11239445]; KLRK1 (CORUM) [PMID 11239445].